Organism: Homo sapiens
Source: Harmonizome dataset GeneRIF Biological Term Annotations
Set type: biological term
Association: gene-biological term associations from literature-supported statements describing functions of genes
Measurement: association by literature curation

Genes (62):
AAAS ABL1 ABO ADH1B ADH7 ADRB2 AGT ANG APOA5 APP BRCA2 CD83 CDH5 CHRNA5 CNR1 COQ10A CRP CYP2A6 CYP2C19 DDC DHCR7 DRD2 DRD4 ELAVL1 FAAH
FBN1 FTO GHRL HBA1 HSP90B1 IGF1 IGFBP3 IL6 INHBB JAK2 KRT13 LBR LEP LGALS9 MC4R MEFV MPO NPM1 NPPA NPSR1 PIK3CA PON1 PPARD PPOX PRIMPOL
PTMA RAD51 RARRES2 S100B SCGB1A1 SECISBP2 SLC40A1 SLC6A3 TGFB1 TM7SF2 TRIM63 XPO1

Gene list: regular
